pseudopodium
Homo sapiens, miEAA, miRPathDB GO Cellular component mature

microRNAs (5):
- hsa-miR-1-3p
- hsa-miR-4761-3p
- hsa-miR-550a-3p
- hsa-miR-615-3p
- hsa-miR-6859-3p
